Gene set: Rabies
Species: Homo sapiens
Database: Enrichr library Rare Diseases AutoRIF ARCHS4 Predictions
Set type: genes associated with a disease
Resource: https://amp.pharm.mssm.edu/geneshot/

Genes (200):
SERPINA4, SRC, NAPA, IL15RA, NFKB2, DHX58, CFB, SLC2A2, LACTB, F11, APOL6, ITIH4, LILRB1, FFAR3, SUSD6, NFKB1, ORM2, CTSZ, PROC, SQOR, AFM, ACSM5, SIGLEC1, HP, NIPAL4,
MTND4P20, GPR132, EHD1, ISG15, ALB, USP18, IFIT1, NEURL3, IRAK2, IFIH1, DPYS, IRF1, ARG1, UNC93B1, GBP1, ARHGEF10L, IFI6, EPSTI1, APOC4-APOC2, MAN2B1, P2RX7, XXBAC-BPG116M5.17, TRIP10, RP5-966M1.6, SLAMF1,
SLAMF7, TNFSF10, LGALS9, AGXT, ACOD1, TNF, ADORA2A, TRIM22, MX1, CCRL2, RIGI, IFIT2, CCR5, GRINA, GRN, DTX3L, C8B, ICAM1, TNFRSF1B, HERC6, SPSB1, RNF19B, OAS3, APOL2, OSCAR,
IRF5, IFI44, GRAMD1A, CD68, CFHR5, TNIP3, IFNB1, TNIP1, C2, FCGRT, BCL3, GBP4, AMPD3, PIM3, DUSP5, ATF5, TNFRSF14, LILRB4, OASL, ZNFX1, TNFSF9, CYP2C9, ORM1, HSD17B6, MOB3C,
TRIM25, ISG20, STAT2, IL1RN, MX2, IL10RA, SBNO2, PARP12, IL27, OAS2, CXCL11, HPX, CLCF1, CPB2, CD40, TOM1, UGT2B7, PML, NINJ1, SDS, ASGR2, IRF7, HPR, STX11, F9,
RIPK1, GBP2, LILRB5, SLC2A6, C8A, PFKFB3, IER3, ANGPTL3, SPHK1, SIRPA, APOA5, PIK3R5, SOCS1, LRG1, CYP2C8, IRF9, HELZ2, SLC22A1, SAMD9, MMP19, KMO, SLC15A3, VTN, TAP1, IFIT3,
LILRB2, NFKBIE, TDO2, ACSL1, TNFAIP8, SOD2, RELB, FCAMR, ITIH1, DDX60L, TNFAIP2, CASP5, CYP4A11, CYP2E1, SHFL, HAO1, PARP14, PLAUR, IFI35, OAS1, SERPINC1, PAH, CMPK2, PILRA, PIK3AP1,
PARP10, UGT1A4, TYMP, LAP3, TICAM1, GADD45B, MAT1A, ZC3H12A, FTCD, PARP9, RSAD2, MBL2, TRAF1, CD274, GPR84, SOCS3, IL10, CCL3L3, DRAM1, MSC, BATF2, APOL3, OGFR, MGAT1, GCH1
